# autosomal recessive Emery-Dreifuss muscular dystrophy 3

Organism: Caenorhabditis elegans
Source: Alliance of Genome Resources disease annotations
Evidence codes: IEA electronic annotation

An Emery-Dreifuss muscular dystrophy that has material basis in an autosomal recessive mutation of the LMNA gene on chromosome 1q22.

Associated genes (6):
- ifb-2 (Intermediate filament protein ifb-2): implicated via orthology, IEA based on LMNA (Hsa)
- ifc-1 (Intermediate filament protein ifc-1): implicated via orthology, IEA based on LMNA (Hsa)
- mua-6 (Intermediate filament protein ifa-2): implicated via orthology, IEA based on LMNA (Hsa)
- lmn-1 (Lamin-1): implicated via orthology, IEA based on LMNA (Hsa), LamC (Dme)
- ifa-1 (Intermediate filament protein A;Intermediate filament protein ifa-1): implicated via orthology, IEA based on LMNA (Hsa)
- ifa-3 (Intermediate filament protein ifa-3): implicated via orthology, IEA based on LMNA (Hsa)

Identifier: DOID:0070248
Synonyms: atypical Emery-Dreifuss muscular dystrophy, autosomal recessive; EDMD3
Parent terms: is a autosomal recessive disease; is a Autosomal Emery-Dreifuss Muscular Dystrophy
